indinavir
Homo sapiens, DSigDB

Evidence: approved drug, ChEMBL activity

Targets (5):
- CYP2C9 (cytochrome P450 family 2 subfamily C member 9)
- CYP3A4 (cytochrome P450 family 3 subfamily A member 4)
- CYP1A2 (cytochrome P450 family 1 subfamily A member 2)
- CYP2D6 (cytochrome P450 family 2 subfamily D member 6 (gene/pseudogene))
- CYP2C19 (cytochrome P450 family 2 subfamily C member 19)
